GO Biological Process Annotations 2025
Organism: Homo sapiens
Source: Harmonizome
curated annotations of genes with biological processes

## negative regulation of cell volume
Any process that decreases cell volume. (Gene Ontology, GO_0045794)
Genes: ANO6, CLCN3, KCNMA1, P2RX7, SHANK3

## otolith morphogenesis
The process in which the anatomical structures of an otolith are generated and organized. (Gene Ontology, GO_0032474)
Genes: TTC39C

## metanephros morphogenesis
The process in which the anatomical structures of the metanephros are generated and organized. (Gene Ontology, GO_0003338)
Genes: FOXJ1, PAX2, PRKD2, WNT7B

## trabecular meshwork development
The progression of the trabecular meshwork over time, from its formation to the mature structure. The trabecular meshwork is a fenestrated endothelial-like tissue situated at the intersection of the cornea and the iris. The trabecular meshwork provides drainage for the aqueous humor. (Gene Ontology, GO_0002930)
Genes: CYP1B1, FOXE3

## metanephric renal vesicle formation
Genes: SALL1, SMOX

## regulation of ferrochelatase activity
Any process that modulates the frequency, rate or extent of ferrochelatase activity; catalysis of the reaction: protoporphyrin + Fe2+ = protoheme + 2 H+. (Gene Ontology, GO_0010722)
Genes: FXN

## protein nitrosylation
The covalent addition of a nitric oxide group to an amino acid within a protein. (Gene Ontology, GO_0017014)
Genes: NANOS2, S100A8

## peptide antigen transport
The directed movement of a peptide antigen into, out of or within a cell, or between cells, by means of some agent such as a transporter or pore. The peptide antigen is typically, but not always, processed from an endogenous or exogenous protein. (Gene Ontology, GO_0046968)
Genes: CD209, CLEC4M, SEC14L3

## 9-cis-retinoic acid biosynthetic process
The chemical reactions and pathways resulting in the formation of 9-cis-retinoic acid, a metabolically active vitamin A derivative. (Gene Ontology, GO_0042904)
Genes: DHRS9

## negative regulation of arachidonate secretion
Genes: PLA2R1

## regulation of Rap protein signal transduction
Any process that modulates the frequency, rate or extent of Rap protein signal transduction. (Gene Ontology, GO_0032487)
Genes: KIF14, RDX

## regulation of protein glutathionylation
Any process that modulates the rate, frequency, or extent of protein glutathionylation. Protein glutathionylation is the protein modification process in which a glutathione molecule is added to a protein amino acid through a disulfide linkage. (Gene Ontology, GO_0010732)
Genes: FXYD1

## embryonic neurocranium morphogenesis
The process in which the anatomical structures of the neurocranium are generated and organized during the embryonic phase. The neurocranium is the portion of the vertebrate skull surrounding the brain. (Gene Ontology, GO_0048702)
Genes: HOXA1, MTHFD1, MTHFD1L

## corneocyte desquamation
Genes: ABCA12, CDSN

## response to sucrose
Any process that results in a change in state or activity of a cell or an organism (in terms of movement, secretion, enzyme production, gene expression, etc.) as a result of a sucrose stimulus. (Gene Ontology, GO_0009744)
Genes: CALCRL, KHK

## dolichol phosphate mannose biosynthetic process
Genes: DOLK, DPM1

## male meiosis chromosome segregation
The cell cycle process in which genetic material, in the form of chromosomes, is organized and then physically separated and apportioned to two or more sets during the meiotic cell cycle in a male. (Gene Ontology, GO_0007060)
Genes: M1AP, MEIKIN, TEX11

## positive regulation of bone development
Any process that activates or increases the frequency, rate or extent of bone development. (Gene Ontology, GO_1903012)
Genes: TAPT1, TMEM119

## regulation of Lewy body formation
Genes: IFNB1

## eye pigment metabolic process
The chemical reactions and pathways involving eye pigments, any general or particular coloring matter in living organisms, found or utilized in the eye. (Gene Ontology, GO_0042441)
Genes: GPR143, TYR

## positive regulation of ribosome biogenesis
Genes: USP21

## zymogen granule exocytosis
The release of intracellular molecules contained within the zymogen granule by fusion of the granule with the plasma membrane of the oocyte, requiring calcium ions. (Gene Ontology, GO_0070625)
Genes: SDF4

## lung cell differentiation
The process in which relatively unspecialized cells, e.g. embryonic or regenerative cells, acquire specialized structural and/or functional features of a mature cell found in the lung. Differentiation includes the processes involved in commitment of a cell to a specific fate. (Gene Ontology, GO_0060479)
Genes: ASCL1, GRHL2

## paracrine signaling
The transfer of information from one cell to another, where the signal travels from the signal-producing cell to the receiving cell by passive diffusion or bulk flow in intercellular fluid. The signaling cell and the receiving cell are usually in the vicinity of each other. (Gene Ontology, GO_0038001)
Genes: CD34, CGAS, FGF13, PDGFB, SERPINB3

## regulation of mesodermal cell fate specification
Any process that modulates the frequency, rate or extent of mesoderm cell fate specification. (Gene Ontology, GO_0042661)
Genes: DKK1, MESP1, WNT3A

## detection of yeast
Genes: CLEC6A, CLEC7A

## tertiary alcohol biosynthetic process
Genes: CACNA1H, CYP11B1, CYP11B2

## dUDP metabolic process
The chemical reactions and pathways involving dUDP, deoxyuridine (5'-)diphosphate. (Gene Ontology, GO_0046077)
Genes: CMPK2, DTYMK

## N-terminal peptidyl-serine dimethylation
The dimethylation of the N-terminal serine of proteins to form the derivative N,N-dimethylserine. (Gene Ontology, GO_0035572)
Genes: NTMT1

## apolipoprotein A-I-mediated signaling pathway
A series of molecular signals initiated by the binding of apolipoprotein A-I to a receptor on the surface of a cell, and ending with regulation of a downstream cellular process, e.g. transcription. (Gene Ontology, GO_0038027)
Genes: ABCA7, ITGAV, ITGB3, RHOA

